EPHB6 (EPH receptor B6)
Homo sapiens, KEA3, PIPs library

Content: binding partners predicted by PIPs

Interacting proteins (16):
EFNA3, EPHA4, ADGRE2, EFNA4, SRC, EFNB1, EFNA2, TGFA, EPHB2, EFNB3, EFNB2, STIM2, EFNA5, EPHB4, EPHB1, EFNA1
